GO term: 5'-deoxyribose-5-phosphate lyase activity
Species: Sus scrofa
Database: Gene Ontology annotations
Description: Catalysis of the reaction: a 5'-end 2'-deoxyribose-2'-deoxyribonucleotide-DNA = (2E,4S)-4-hydroxypenten-2-al-5-phosphate + a 5'-end 5'-phospho-2'-deoxyribonucleoside-DNA + H+.
Identifier: GO:0051575
Synonyms: 5'-deoxyribose phosphate activity
Parent terms: is a carbon-oxygen lyase activity; is a catalytic activity, acting on DNA
Aspect: molecular function
Evidence codes: IEA electronic annotation

Genes annotated directly (1):
- XRCC5 (X-ray repair cross complementing 5): contributes to, IEA

Genes annotated directly: enables, IEA (6):
HMGA2 POLB POLG POLL POLQ XRCC6
